Transcription factor: RUNX2 (RUNX family transcription factor 2)
Species: Homo sapiens
Database: ChEA3, ARCHS4 co-expression library
Content: the 300 genes whose expression follows the factor's most closely across public RNA-seq samples

Co-expressed genes (300):
IRF8, DOCK8, IKZF1, NPIPB3, NPIPB5, GLIPR1, DOCK2, FLT3, ITGA4, STK17B, PARVG, RAC2, MBNL1, LCP2, RUNX1, EMB, MED13L, SRGN, LRRC37A4P, ATP8B4, KLF6, PTPN7, PIK3CG, EVI2B, ITGAL,
ERN1, INPP5D, HCLS1, DENND3, WIPF1, FMNL1, ARHGAP15, LCP1, SYK, MEF2D, TRIM38, AKNA, FOSL2, LST1, ETV6, UGCG, RCSD1, GMFG, IRAK3, CD53, GOLGA8N, DOCK10, LSP1, JAK3, NCKAP1L,
IL7R, MYADM, JAML, SP110, PLP2, FLI1, STK10, FXYD5, CD74, LAIR1, ARHGAP4, ARHGDIB, CYTH4, TTC7A, PTPRC, ELF1, SASH3, ARPC2, ARHGAP30, SPN, ARHGEF6, PLAC8, SELL, PLCB2, ADGRE5,
LAT2, CERKL, TMC8, RASSF5, CYTIP, MCL1, CHST11, PIK3CD, IL2RG, MPEG1, LPXN, SH3KBP1, PEBP1, RIN3, B2M, TRAF3IP3, LRRFIP1, APBB1IP, CARD8, ELF4, CLEC2B, STING1, IL6R, ADCY7, LAPTM5,
SAMHD1, NLRC3, CD37, CXCR4, LYN, PTPN6, UBA7, PTPRE, ADGRE2, NIBAN1, NCF4, CIITA, DOCK11, CASP4, MYO1G, ERAP2, DEF6, GPSM3, LILRA4, CD300LF, ANKRD28, DUSP1, MSN, WAS, CORO1A,
MOB3A, TXNIP, OSTF1, MYO1F, MAP4K1, IL17RA, FYB1, PLD4, SP100, GRK2, CRTC2, TAPBP, CNTRL, LGALS9, STAT6, SEPTIN6, ZFP36L2, NBPF14, FES, AHR, AMFR, ALOX5AP, P2RY8, IL16, EDEM1,
CD33, RASSF2, CD38, MARCKSL1, CDC42SE1, ARHGAP25, PPP1R18, CCR2, KLRB1, ARHGAP27, CLEC4C, LILRA2, ACAP1, SLC12A6, PAN3, CD96, APAF1, HSH2D, FUT4, CNPY3, HLA-DPA1, MAP3K1, MACROH2A1, BTN3A1, NRROS,
CAT, CCDC88B, RAB44, PRAM1, PARP8, SLA, RASAL3, PRXL2A, YWHAE, ICAM3, PSD4, TAB2, CRACR2A, SSH2, NIPSNAP1, ERAP1, ARHGAP45, TCIRG1, TGFB1, RASGRP2, SIRPB1, IQGAP1, JAK2, TRIM22, PTK2B,
FGD3, STAT2, NFKBIA, SPNS3, CTSW, CASP1, GOLGA8J, SMAP2, FAM78A, AKAP13, PCNX1, NIN, RNASE6, ARHGEF1, IL3RA, TLR6, SAMSN1, NBPF19, IFI16, IRF2BP2, CKLF, RNF213, GMIP, MYH10, ANTXR2,
TNFAIP3, WDFY4, HLA-DMA, RGS19, DAZAP2, NGRN, TET2, ESYT2, SLFN5, CFP, ARRB2, TMEM154, FKBP5, ATG16L2, CD4, NR3C1, NFKBIZ, HLA-DPB1, ITGB2, PYCARD, PDE7A, MYB, TIFAB, DOCK5, SH2B3,
CDC14A, SNX20, HLA-DRA, GPR183, ARHGAP9, HACD3, PTPRJ, RREB1, ANKRD13D, SKAP2, HLA-E, BEX3, MOB1A, RELT, TLR1, GPR65, TYK2, CDC42EP3, STK4, CARD11, LYST, AIF1, SERTAD2, RNF149, DPYD,
THEMIS2, MXD1, MAPKAPK2, CASP8, SYNE3, PNRC1, PIM2, RAB8B, IL10RA, MX2, GVINP1, AXL, KIF21A, MDFIC, BTK, SUSD6, ATP11B, RASGRP4, GAPT, RASA2, TSC22D3, NIBAN3, PFN2, SELPLG, KDM2A
